Organism: Homo sapiens
Source: Harmonizome dataset DISEASES Text-mining Gene-Disease Association Evidence Scores
Set type: disease
Association: gene-disease associations from automated text-mining of biomedical literature
Measurement: association by text-mining

Genes (9):
- KRT14 (keratin 14)
- KRT8 (keratin 8)
- SERPINF2 (serpin family F member 2)
- KRT5 (keratin 5)
- KRT7 (keratin 7)
- CD68 (CD68 molecule)
- PLG (plasminogen)
- PGR (progesterone receptor)
- PLAT (plasminogen activator, tissue type)

Gene list: pregnancy adenoma
